PhenGenI Association 2021
Organism: Homo sapiens
Source: Enrichr
Each entry lists genes mapped to variants associated with a trait.

Lymphoma, B-Cell, Marginal Zone: DHFRP2, CDC50B, LOC101929163, BTNL2, FGFR3P1, LDAH, SLC38A6, APOB
Mathematics: IGSF23, TRC-GCA9-2, CEACAM22P, TRC-GCA1-1, LOC100996634, MYO18B, SPOCK1
Matrix Metalloproteinases: SLC24A3, MMP12, CASP12, MMP3, WTAPP1, RNA5SP348
Medicine: HCN4, SPMIP7, MRPS21P8, IKZF1, REC114, RPL34P29
Milk Hypersensitivity: ETAA1, LSP1, BPNT2, RNA5SP266, FAM117A, LINC00845, DNMT3AP1
Mucus: SOX1, PHLDA1, MAML3, SATB1, SOX1-OT, RPL10P13, USH2A
Myeloproliferative Disorders: MYB, MECOM, MIR3662, RPL21P43, JAK2
Neoplasm Metastasis: NFIB, ELOVL5, UBE2CP4, OTUD7A, LOC101928167, LOC102724651
Nevus: RPL7AP56, MTAP, NID1, RPL18P8, PLA2G6, KHSRPP1
Nitrofurantoin: SYT3, KCNK10, C19orf81, HISLA, MYL6P3, PAX7, TAS1R2, NEK4P3
Opiate Alkaloids: KCNG2, KCNC1, APBB2, METTL21A, RPS29P9
Osteochondritis Dissecans: OBI1-AS1, SCD5, LOC101928471, MIR148A, SLC8A1, SOX5, UBA52P1
Osteoprotegerin: TUBBP3, COLEC10, MAL2, VTN, YWHAQP1
Ovarian Epithelial Cancer: IFNL3P1, IFNL3, HOXD3, PAX8, PSD4, PAX8-AS1
PCSK9 Protein, Human: LOC100132735, GABBR2, HNRNPCP10, CNGB3, GPR31, CFAP44, PDLIM5, CYCSP44
Pharyngeal Neoplasms: HSPD1P15, ADH1B, OR52N3P, OR52N2, HLA-DQB1, LAMC3, RPL32P14
Physical Endurance: COL1A2, BET1, GDNF-AS1, LINC01250, EIPR1
Pituitary Neoplasms: CDK8, NEBL, OR2W3, MIR4675, MIR548F1, MTRNR2L5
Polysaccharides: FUT6, PTBP1P, FUT8, HNF1A, HNF1A-AS1, MIR4708, RPL12P33
Precursor B-Cell Lymphoblastic Leukemia-Lymphoma: CEBPE, CDKN2A, LHPP, ARID5B, IKZF1, GATA3, ELK3
Problem Behavior: LINC03040, RPL29P16, COL4A1, ABCA1, SLC44A1, ANK3, LINC00648, RPL18P1
Progesterone: SLC22A25, RPL29P22, ZNF789, LOC102724006, ZKSCAN5
Prognosis: IGFBP1, QTRT1P1, CICP20, FOXO3, PPIHP2
Protease Inhibitors: MIR3616, ZMYND8, MTND2P7, ST3GAL1, PITPNC1
Psychiatric Status Rating Scales: ZZEF1, ADAMTS16, FCGR2A, PLSCR5, RPL21P71, ST3GAL1, TRG-GCC4-1
Putamen: DLG2, DCC, BCL2L1, KTN1, RPL13AP3
Recombination, Genetic: PRDM9, STPG2, RNF212, CDH10, COX7A2P2, CCDC93
Restless Legs Syndrome: MAP2K5, ETAA1, PTPRD, MEIS1, C1D, BTBD9, CASC16
Rhegmatogenous Retinal Detachment, Autosomal Dominant: GFUS, SS18, PYCR3, LDB2, CERS2
Saccades: GRM8, B3GNT7, ZBTB8OSP2, CWC22, MRPL2P1, SCHLAP1, LINC00615, SOX6
Sarcoidosis: PLAC9, CCDC88B, LOC102723878, BTNL2, C10orf67, ANXA11, MIR1254-2
Serum Amyloid A Protein: LDHA, HPS5, GTF2H1, SAA1, ST13P5
Severe Dengue: RBFOX1, RP1, PLCE1, SEC11B, MICB
Severity Of Illness Index: IL33, RPL6P16, SEPTIN5, ENPP6, LINC00895
Simvastatin: LOC100132735, GABBR2, HNRNPCP10, CNGB3, GPR31, CFAP44, PDLIM5, CYCSP44
Stress, Psychological: ADAMTSL1, LOC90768, LINC00706, EBF1, LINC00290, MIR6742, TRIM11, PRKCQ-AS1
Suicidal Ideation: GRIP1, GDA, RNA5SP285, KCNIP4, NUGGC, SUGCT
Sunburn: MC1R, IRF4, RPS2P1, NTM, XPOTP1, TYR
Takotsubo Cardiomyopathy: PIWIL2, CCDC80, CABCOCO1, ARID5B, UBBP1, THSD7B, LY86-AS1, CD200R1L
Theta Rhythm: CHRM3, KRT18P33, TRIO, HMGB3, MIAT, CD99L2, RPS15AP15
